GO Biological Process Annotations 2025
Organism: Homo sapiens
Source: Harmonizome
curated annotations of genes with biological processes

## positive regulation of Lys63-specific deubiquitinase activity
Any process that activates or increases the frequency, rate or extent of Lys63-specific deubiquitinase activity. (Gene Ontology, GO_1903007)
Genes: VCP

## glucoside transport
The directed movement of glucosides into, out of or within a cell, or between cells, by means of some agent such as a transporter or pore. Glucosides are glycosides in which the sugar group is a glucose residue. (Gene Ontology, GO_0042946)
Genes: SLC5A1, SLC5A2

## metanephric tubule development
The progression of a metanephric tubule over time, from its initial formation to the mature structure. A metanephric tubule is an epithelial tube that is part of the metanephros. (Gene Ontology, GO_0072170)
Genes: OSR1

## neuron projection retraction
Genes: EPHB2

## postganglionic parasympathetic fiber development
Genes: GDNF

## negative regulation of thymocyte apoptotic process
Any process that stops, prevents, or reduces the frequency, rate or extent of thymocyte death by apoptotic process. (Gene Ontology, GO_0070244)
Genes: BMP4, JAK3, PTCRA, RORC

## negative regulation of peptide secretion
Any process that stops, prevents, or reduces the frequency, rate, or extent of peptide secretion. (Gene Ontology, GO_0002792)
Genes: CD74

## cellular heat acclimation
Any process that increases heat tolerance of a cell in response to high temperatures. (Gene Ontology, GO_0070370)
Genes: HSBP1, HSBP1L1, HSPA1A, HSPA1B, HSPA6, RBBP7

## lysyl-tRNA aminoacylation
The process of coupling lysine to lysyl-tRNA, catalyzed by lysyl-tRNA synthetase. In tRNA aminoacylation, the amino acid is first activated by linkage to AMP and then transferred to either the 2'- or the 3'-hydroxyl group of the 3'-adenosine residue of the tRNA. (Gene Ontology, GO_0006430)
Genes: KARS1

## response to lipoic acid
Genes: GLDC

## negative regulation of cholesterol import
Any process that decreases the rate, frequency or extent of cholesterol import. Cholesterol import is the directed movement of cholesterol into a cell or organelle. (Gene Ontology, GO_0060621)
Genes: ADIPOQ, APOA2, APOC3

## melanocyte proliferation
The multiplication or reproduction of melanocytes, resulting in the expansion of a cell population. A melanocyte is a pigment cell derived from the neural crest. It contains melanin-filled pigment granules, which give a brown to black appearance. (Gene Ontology, GO_0097325)
Genes: CLEC12B, GLMN, OR51E2

## sorbitol metabolic process
The chemical reactions and pathways involving sorbitol (D-glucitol), one of the ten stereoisomeric hexitols. It can be derived from glucose by reduction of the aldehyde group. (Gene Ontology, GO_0006060)
Genes: SORD

## response to symbiotic bacterium
Any process that results in a change in state or activity of a cell or an organism (in terms of movement, secretion, enzyme production, gene expression, etc.) as a result of a stimulus from a symbiotic bacterium, a bacterium living in close physical association with another organism. (Gene Ontology, GO_0009609)
Genes: C4BPA, C4BPB, REG3A, SLC22A5

## diterpenoid biosynthetic process
The chemical reactions and pathways resulting in the formation of diterpenoid compounds, terpenoids with four isoprene units. (Gene Ontology, GO_0016102)
Genes: ALDH1A2, ALDH1A3, BCO1

## cytosol to ERGIC protein transport
Genes: TMED10

## cell junction disassembly
Genes: C1QA, C1QB, C1QC, CX3CL1, CX3CR1, DKK1

## aspartate metabolic process
The chemical reactions and pathways involving aspartate, the anion derived from aspartic acid, 2-aminobutanedioic acid. (Gene Ontology, GO_0006531)
Genes: ASS1, DDO, GOLT1A, GOT1L1, GOT2

## regulation of microvillus assembly
A process that modulates the formation of a microvillus. (Gene Ontology, GO_0032534)
Genes: ATP8B1, FSCN1, PODXL, PRKCSH, RAP1GAP

## positive regulation of endothelial cell development
Any process that activates or increases the frequency, rate or extent of endothelial cell development. (Gene Ontology, GO_1901552)
Genes: ADD1, CDH5, CLDN5, F11R, PROC, S1PR2

## metanephric cortex development
The process whose specific outcome is the progression of the metanephric cortex over time, from its formation to the mature structure. The metanephric cortex is the outer region of the metanephros. (Gene Ontology, GO_0072214)
Genes: PRKD2

## vestibular receptor cell differentiation
Genes: GRXCR1

## purine deoxyribonucleoside diphosphate biosynthetic process
The chemical reactions and pathways resulting in the formation of purine deoxyribonucleoside diphosphate, a compound consisting of a purine base linked to a deoxyribose sugar esterified with diphosphate on the sugar. (Gene Ontology, GO_0009183)
Genes: AK5, GUK1

## regulation of endocannabinoid signaling pathway
Any process that modulates the frequency, rate or extent of endocannabinoid signaling pathway. (Gene Ontology, GO_2000124)
Genes: CAMK2A, MGLL

## response to morphine
Any process that results in a change in state or activity of a cell or an organism (in terms of movement, secretion, enzyme production, gene expression, etc.) as a result of a morphine stimulus. Morphine is an opioid alkaloid, isolated from opium, with a complex ring structure. (Gene Ontology, GO_0043278)
Genes: ADCY8, DRD2, DRD3, PPP1R9B, PRKCG

## viral penetration into host nucleus
The crossing by the virus of the host nuclear membrane, either as naked viral genome or for small viruses as an intact capsid. (Gene Ontology, GO_0075732)
Genes: KPNA2, KPNA6

## response to amphetamine
Any process that results in a change in state or activity of a cell or an organism (in terms of movement, secretion, enzyme production, gene expression, etc.) as a result of an amphetamine stimulus. Amphetamines consist of a group of compounds related to alpha-methylphenethylamine. (Gene Ontology, GO_0001975)
Genes: DRD2, DRD4

## propionyl-CoA metabolic process
Genes: NUDT19, NUDT7, NUDT8, SOAT1

## positive regulation of cristae formation
Genes: ADCK1, CHCHD10, MICU1, PINK1

## glomerular parietal epithelial cell development
The process whose specific outcome is the progression of a glomerular parietal epithelial cell over time, from its formation to the mature structure. Glomerular parietal epithelial cells are specialized epithelial cells that form tight junctions as a barrier to protein transport. (Gene Ontology, GO_0072016)
Genes: FOXJ1

